# PMC4872111 F1

Organism: Homo sapiens
Source: Enrichr library PFOCR Pathways 2023
Set type: genes read from a pathway figure of a published paper
Resource: https://pfocr.wikipathways.org/

Genes (24):
- APC (APC regulator of Wnt signaling pathway)
- APPL1 (adaptor protein, phosphotyrosine interacting with PH domain and leucine zipper 1)
- BAD (BCL2 associated agonist of cell death)
- BAX (BCL2 associated X, apoptosis regulator)
- BCL2 (BCL2 apoptosis regulator)
- CASP3 (caspase 3)
- CASP9 (caspase 9)
- DCC (DCC netrin 1 receptor)
- DVL1 (dishevelled segment polarity protein 1)
- DVL3 (dishevelled segment polarity protein 3)
- FZD3 (frizzled class receptor 3)
- FZD6 (frizzled class receptor 6)
- GSK3B (glycogen synthase kinase 3 beta)
- KRAS (KRas proto-oncogene, GTPase)
- MET (MET proto-oncogene, receptor tyrosine kinase)
- MSH2 (mutS homolog 2)
- RALGDS (ral guanine nucleotide dissociation stimulator)
- SMAD2 (SMAD family member 2)
- SMAD3 (SMAD family member 3)
- SMAD4 (SMAD family member 4)
- SOS2 (SOS Ras/Rho guanine nucleotide exchange factor 2)
- TGFB1 (transforming growth factor beta 1)
- TGFBR1 (transforming growth factor beta receptor 1)
- TGFBR2 (transforming growth factor beta receptor 2)

Study: PMC4872111
